# intellectual developmental disorder, autosomal recessive 65

Organism: Homo sapiens
Source: GenCC gene-disease validity submissions

Genes (1):
- KDM5B (lysine demethylase 5B): limited (autosomal dominant, Ambry Genetics); strong (autosomal recessive, Labcorp Genetics (formerly Invitae)) PMID:23637629 PMID:29276005; strong (autosomal recessive, G2P) PMID:24307393 PMID:28720891

Identifier: MONDO:0020850
